GO term: vitamin-K-epoxide reductase (warfarin-insensitive) activity
Species: Rattus norvegicus
Database: Gene Ontology annotations
Description: Catalysis of the reaction: 3-hydroxy-2-methyl-3-phytyl-2,3-dihydronaphthoquinone + oxidized dithiothreitol + H2O = 2,3-epoxy-2,3-dihydro-2-methyl-3-phytyl-1,4-naphthoquinone + 1,4-dithiothreitol.
Identifier: GO:0047058
Parent terms: is a oxidoreductase activity, acting on CH or CH2 groups, disulfide as acceptor
Aspect: molecular function
Evidence codes: IDA direct assay; ISO sequence orthology

Genes annotated directly (1):
- Vkorc1 (vitamin K epoxide reductase complex, subunit 1): enables, IDA PMID:11341364; ISO
